Organism: Aspergillus nidulans FGSC A4
Source: Gene Ontology annotations
Aspect: molecular function
Evidence codes: EXP inferred from experiment; IEA electronic annotation; IMP mutant phenotype

Genes annotated directly (1):
- penDE: enables, EXP PMID:2110531; EXP PMID:2120195; IMP PMID:8544821; IEA

GO term: isopenicillin-N N-acyltransferase activity
Catalysis of the reaction: phenylacetyl-CoA + isopenicillin N + H2O = CoA + penicillin G + L-2-aminoadipate.
Identifier: GO:0050640
Synonyms: isopenicillin-N acyltransferase activity
Parent terms: is a acyltransferase activity, transferring groups other than amino-acyl groups
